Organism: Homo sapiens
Source: Enrichr library Rummagene signatures
Set type: gene sets mined from supplementary tables of open-access papers
Resource: https://rummagene.com/

Labelled up (352):
ABCA2, ABCB10, ABCD1, ABL2, ABLIM3, ACADL, ACOT1, ACOT2, ACTN2, ACTR1B, ADAMTS17, ADCY7, ADGRA1, AGAP3, ALDH4A1, ALG10, ALG10B, ANKRD1, ANKRD44, APOBEC2, ARHGAP15, ARL5B, ARL6IP1, ARMCX3, ASB13,
ATPSCKMT, ATRNL1, B3GALNT1, BACH1, BAG1, BBS12, BCL2L2, BDH2, BMP5, BTBD6, BTG1, BTG2, C1QTNF7, CACNA1S, CACNB1, CALCRL, CARD19, CAV3, CAVIN4, CBX6, CCDC22, CCN1, CCNL1, CD164, CDC42EP5,
CHST11, COL12A1, COL19A1, COL5A3, COL8A2, CRELD1, CRYL1, CTHRC1, CUEDC2, DCUN1D4, DDX39B, DGCR6, DGCR6L, DHRS7, DLG2, DLL1, DMD, DMXL2, DNAJC18, DNALI1, DOCK6, DPY19L2, DPY19L2P1, DPY19L2P2, DPY19L4,
DYNC2LI1, DYRK2, EBF2, EBF4, EFEMP1, EFNA1, EGR1, EGR2, EGR3, EHBP1L1, EIF1, EIF4A1, ELK4, EMID1, ENO3, ESD, EXPH5, FAM13A, FAM229B, FOS, FOXN2, FREM1, FSD1L, GADD45A, GADL1,
GALK2, GCFC2, GJD2, GJD4, GLB1L, GPR156, H2BC26, HECA, HES1, HES6, HJV, HS2ST1, HS3ST3B1, ID3, IER5, IFT43, ING3, ITGA4, ITM2A, JUN, JUNB, JUND, KCNJ11, KHNYN, KLF5,
KLF6, KLHDC1, KLHL21, KLHL28, KLHL31, KLHL40, KLHL9, KREMEN2, LBX1, LMO3, LRATD1, LRP1B, LRRC3, LRRC39, LTBP4, LUC7L2, LYSMD4, MBTPS2, MED30, MED31, MEF2C, METTL24, MICOS13, MIGA1, MIPOL1,
MMP11, MMUT, MOAP1, MSL1, MSRA, MTHFD2L, MTURN, MYCL, MYCLP1, MYF5, MYOM1, MYOZ2, NADK2, NANP, NAP1L5, NCOA7, NEK1, NEK7, NF1, NFIL3, NID2, NIPSNAP3A, NIPSNAP3B, NIT2, NLRP1,
NME5, NMNAT1, NPNT, NR4A1, NTN3, NUDT19, OBSL1, OSBPL6, OSR2, PABPC4, PANK3, PARD6G, PCDHA6, PCDHA8, PCDHGC3, PDE3A, PHKA1, PIGH, PKP1, PLCE1, PLCXD2, PLD3, PLPPR2, PM20D2, POU3F3,
PPIP5K2, PPP1R15A, PPP1R3D, PRDM16, PRELID2, PRXL2C, PTOV1, PYROXD1, RAB33A, RALGPS2, RAP2C, RBM39, RDH10, RFK, RFNG, RHOB, RNF149, RNF157, RNF227, ROBO2, RP2, RPL13, RPL29, RPLP2, RPS6KA4,
RRAGD, RTN4, SAMD13, SAMTOR, SAR1B, SCARA5, SCARF2, SCCPDH, SCUBE3, SDK1, SEC22C, SEPSECS, SFMBT2, SIK1, SLC26A2, SLC35F5, SLC41A3, SLFN11, SLFN13, SLITRK4, SLITRK5, SMAD2, SMCHD1, SMIM13, SMIM8,
SMTNL2, SMYD1, SMYD3, SND1, SNX14, SOCS3, SPOCK3, SPTB, SRGAP2, SRGAP3, SSH2, SSTR2, SSX2IP, ST3GAL5, STK25, STMN2, STT3B, STXBP5, STXBP6, SULT1C3, SULT1C4, SYDE2, TAL2, TAMALIN, TAPT1,
TAS2R19, TAS2R20, TAS2R30, TAS2R31, TAS2R33, TAS2R36, TAS2R43, TAS2R45, TAS2R46, TAS2R50, TBC1D32, TBX1, TDO2, TET3, TGFBR3, THEM6, TIGD2, TMEM100, TMEM168, TMEM38A, TMEM45A, TMEM50B, TNNI1, TPST1, TRAM1L1,
TRIM16, TRIM16L, TRIM32, TRIM52, TRIM63, TSPO, TTBK2, TTC32, TTC33, TTN, TWF1, TWIST1, TXNRD3, UBE3B, UBOX5, UBXN8, UNC45B, USP20, USP21, USP46, UTRN, VWA5A, WDR31, WDR82, WNT9A,
WSB1, YAP1, YPEL5, ZBTB26, ZCCHC4, ZDBF2, ZDHHC21, ZNF117, ZNF221, ZNF235, ZNF266, ZNF284, ZNF420, ZNF467, ZNF490, ZNF561, ZNF562, ZNF595, ZNF639, ZNF708, ZNF716, ZNF718, ZNF726, ZNF728, ZNF732,
ZNF880, ZNF90

Gene set: PMC6996923-elife-46981-supp4.xlsx-PAX7 Up Only Vs OCT4-Column ID
Study: PMC6996923
